microRNA: gga-miR-6709-5p
Species: Gallus gallus
Database: miRDB v6.0
Method: targets predicted by MirTarget, scored from 50 to 100; a score above 80 is most likely real

Predicted targets, score 80 to 90 (2):
FEZF2, P2RX2

Transcript models since retired from RefSeq, score 80 or more (1):
- XM_015293558
